microRNA set: amino-acid betaine transport (GO:0015838)
Species: Homo sapiens
Database: miEAA, GO Annotations indirect mature

microRNAs (7):
hsa-miR-1228-3p, hsa-miR-3074-5p, hsa-miR-6072, hsa-miR-670-3p, hsa-miR-6891-3p, hsa-miR-7702, hsa-miR-8064
